otic vesicle (part 3 of 4)
Danio rerio, Alliance of Genome Resources curated wild-type expression

Epithelial sac present beside the fifth rhombomere; forms the semicircular canals dorsally and the otolith organs ventrally, and houses the acoustico-vestibular sensory epithelia (maculae) of hair cells. (Also see Anatomical Atlas entry for ear by T. Whitfield.)

Identifier: ZFA:0000051
Synonyms: otocyst; ov
Parent terms: is a anatomical entity; is a embryonic structure
Child terms with annotated genes: immature macula (17); otolith (31); otic vesicle protrusion (9)
Aspect: zebrafish anatomy

Genes expressed here, continued:
- si:dkey-15b23.3: (Larval:Protruding-mouth, RNA in situ) PMID:42031255; (Hatching:Long-pec, RNA in situ) PMID:42031255; 1 more
- kif5c: (Segmentation:14-19 somites, RNA in situ) PMID:23684767
- nrip1a: (Pharyngula:Prim-5, RNA in situ); (Pharyngula:Prim-15, RNA in situ); 3 more
- spag6: (Segmentation:20-25 somites, RNA in situ); (Segmentation:26+ somites, RNA in situ); 1 more
- pcbp3: (Hatching:Long-pec, RNA in situ) PMID:32007595
- sdc2: (Hatching:Long-pec, RNA in situ); (Pharyngula:High-pec, RNA in situ)
- cyp4t8: (Segmentation:20-25 somites, RNA in situ); (Pharyngula:Prim-15, RNA in situ); 5 more
- lama4: (Larval:Protruding-mouth, RNA in situ) PMID:21246659; (Hatching:Long-pec, RNA in situ) PMID:21246659
- cpm (carboxypeptidase M): (Segmentation:26+ somites, RNA in situ); (Pharyngula:Prim-5, RNA in situ); 1 more
- dkk1a: (Pharyngula:Prim-5, RNA in situ) PMID:21889616; (Hatching:Long-pec, RNA in situ) PMID:21889616
- cux2a: (Segmentation:26+ somites, RNA in situ); (Segmentation:20-25 somites, RNA in situ); 1 more
- prps1a: (Pharyngula:Prim-5, RNA in situ) PMID:30874365
- si:dkey-112a7.4: (Segmentation:26+ somites, RNA in situ); (Segmentation:20-25 somites, RNA in situ); 1 more
- plxna3: (Hatching:Pec-fin, RNA in situ) PMID:29107805
- bmpr1ba: (Segmentation:20-25 somites, RNA in situ); (Hatching:Long-pec, RNA in situ); 5 more
- rcn1: (Hatching:Long-pec, RNA in situ); (Pharyngula:High-pec, RNA in situ)
- eya4: (Hatching:Long-pec, RNA in situ) PMID:18799547
- cyria: (Pharyngula:Prim-15, RNA in situ); (Pharyngula:Prim-25, RNA in situ); 2 more
- zfpm1: (Pharyngula:Prim-5, RNA in situ) PMID:30611731
- ywhag1: (Hatching:Long-pec, RNA in situ) PMID:17127101; (Pharyngula:Prim-5, RNA in situ) PMID:17127101
- gabra4: (Segmentation:20-25 somites, RNA in situ); (Pharyngula:Prim-5, RNA in situ); 1 more
- gdf6a: (Hatching:Long-pec, RNA in situ); (Pharyngula:Prim-25, RNA in situ); 2 more
- kcnt1b: (Larval:Protruding-mouth, RNA in situ) PMID:33728688; (Hatching:Long-pec, RNA in situ) PMID:33728688
- clstn1: (Pharyngula:Prim-5, RNA in situ) PMID:25009257
- fgf19: (Pharyngula:Prim-5, RNA in situ) PMID:16256099; (Pharyngula:Prim-25, RNA in situ) PMID:16256099
- kcnj10a: (Larval:Day 5, RNA in situ) PMID:23471908; (Larval:Protruding-mouth, RNA in situ) PMID:34558132
- aif1l: (Segmentation:20-25 somites, RNA in situ); (Segmentation:26+ somites, RNA in situ); 4 more
- gars1 (glycyl-tRNA synthetase 1): (Hatching:Long-pec, RNA in situ) PMID:34872004
- ggcx: (Pharyngula:High-pec, RNA in situ); (Hatching:Long-pec, RNA in situ)
- tfap2a: (Pharyngula:Prim-5, RNA in situ) PMID:25781991; (Pharyngula:Prim-25, RNA in situ) PMID:25781991; 1 more
- xrcc5: (Pharyngula:Prim-5, RNA in situ) PMID:15914672
- arhgef7b: (Segmentation:20-25 somites, RNA in situ); (Pharyngula:Prim-15, RNA in situ); 5 more
- rspo3 (R-spondin 3): (Pharyngula:Prim-5, RNA in situ) PMID:33712657; (Segmentation:14-19 somites, RNA in situ) PMID:24918770; 3 more
- qkia: (Pharyngula:High-pec, RNA in situ); (Hatching:Long-pec, RNA in situ); 2 more
- tjp1a: (Pharyngula:Prim-5, RNA in situ) PMID:17632043; (Larval:Day 4, RNA in situ) PMID:17632043
- malat1: (Pharyngula:Prim-5, RNA in situ) PMID:30248354
- amer1: (Segmentation:14-19 somites, RNA in situ) PMID:38255806
- drc4: (Segmentation:14-19 somites, RNA in situ) PMID:19043402
- jak1: (Larval:Day 6, RNA in situ) PMID:29658397; (Larval:Day 4, RNA in situ) PMID:29658397; 1 more
- pax8: (Segmentation:20-25 somites, RNA in situ) PMID:12702667
- dnai4: (Segmentation:20-25 somites, RNA in situ); (Segmentation:26+ somites, RNA in situ); 1 more
- smc3: (Larval:Protruding-mouth, RNA in situ) PMID:19723591; (Hatching:Long-pec, RNA in situ) PMID:19723591
- ywhaz: (Hatching:Long-pec, RNA in situ) PMID:17127101
- sgms2b: (Larval:Day 6, RNA in situ) PMID:41143154; (Larval:Protruding-mouth, RNA in situ) PMID:41143154; 1 more
- wu:fq39c09: (Hatching:Long-pec, RNA in situ)
- adamts3: (Hatching:Long-pec, RNA in situ) PMID:28385905
- fosl2: (Pharyngula:Prim-5, RNA in situ) PMID:36077499
- tram1: (Hatching:Long-pec, RNA in situ); (Pharyngula:Prim-15, RNA in situ); 2 more
- ptch1: (Pharyngula:Prim-5, RNA in situ) PMID:19540935; (Segmentation:14-19 somites, RNA in situ) PMID:19540935; 1 more
- khdrbs1a: (Hatching:Long-pec, RNA in situ) PMID:29354154; (Pharyngula:Prim-5, RNA in situ); 1 more
- ext1a: (Hatching:Long-pec, RNA in situ) PMID:15614771
- sh3bgrl: (Pharyngula:Prim-5, RNA in situ) PMID:27233781; (Hatching:Long-pec, RNA in situ) PMID:27233781
- nlk1: (Hatching:Long-pec, RNA in situ) PMID:15151990
- galnt18b: (Hatching:Long-pec, RNA in situ) PMID:25026003; (Larval:Protruding-mouth, RNA in situ) PMID:25026003; 1 more
- pax2a: (Pharyngula:Prim-5, RNA in situ) PMID:35980103; (Pharyngula:Prim-5, RNA in situ) PMID:40500755; 90 more
- gpr161b: (Larval:Protruding-mouth, RNA in situ) PMID:18755178; (Hatching:Long-pec, RNA in situ) PMID:31884103
- six2a: (Pharyngula:Prim-5, RNA in situ) PMID:37952044; (Segmentation:14-19 somites, RNA in situ) PMID:37952044
- acss1 (acyl-CoA synthetase short chain family member 1): (Pharyngula:Prim-25, RNA in situ); (Pharyngula:Prim-15, RNA in situ)
- ackr3b: (Segmentation:26+ somites, RNA in situ); (Pharyngula:Prim-5, RNA in situ); 1 more
- cabp5b: (Hatching:Long-pec, RNA in situ); (Hatching:Long-pec, RNA in situ) PMID:23341937; 2 more
- qars1: (Hatching:Long-pec, RNA in situ) PMID:34872004
- kif5bb: (Segmentation:14-19 somites, RNA in situ) PMID:23684767
- st3gal1l (ST3 beta-galactoside alpha-2,3-sialyltransferase 1, like): (Pharyngula:Prim-25, RNA in situ) PMID:25534026; (Larval:Day 5, RNA in situ) PMID:25534026
- dlx5a: (Pharyngula:Prim-25, RNA in situ) PMID:20431122; (Pharyngula:Prim-25, RNA in situ); 8 more
- crabp2a: (Hatching:Long-pec, RNA in situ) PMID:15661643; (Pharyngula:Prim-25, RNA in situ) PMID:15661643
- manf: (Pharyngula:Prim-5, RNA in situ) PMID:22898306; (Hatching:Long-pec, RNA in situ) PMID:22898306; 1 more
- ahr2: (Pharyngula:Prim-5, RNA in situ) PMID:12151636; (Pharyngula:Prim-25, RNA in situ) PMID:12151636
- col9a2: (Segmentation:26+ somites, RNA in situ); (Pharyngula:Prim-5, RNA in situ); 4 more
- slc17a7a: (Larval:Protruding-mouth, RNA in situ) PMID:18305245
- hnrnpk: (Pharyngula:Prim-25, RNA in situ); (Hatching:Long-pec, RNA in situ)
- snai1a: (Pharyngula:Prim-5, RNA in situ) PMID:8306883
- ptmaa: (Pharyngula:Prim-5, RNA in situ) PMID:18351673; (Segmentation:20-25 somites, RNA in situ) PMID:18351673
- ccdc85cb: (Pharyngula:Prim-15, RNA in situ); (Pharyngula:Prim-25, RNA in situ)
- f10: (Larval:Day 5, RNA in situ) PMID:28576875; (Pharyngula:High-pec, RNA in situ); 1 more
- s100s: (Segmentation:26+ somites, RNA in situ); (Pharyngula:Prim-25, RNA in situ); 5 more
- dsc2l: (Segmentation:20-25 somites, RNA in situ); (Pharyngula:Prim-15, RNA in situ); 5 more
- rab8b: (Segmentation:20-25 somites, RNA in situ) PMID:24035388; (Larval:Protruding-mouth, RNA in situ) PMID:24035388; 3 more
- tnfrsf1a: (Hatching:Long-pec, RNA in situ) PMID:16888647
- nr2f2 (nuclear receptor subfamily 2, group F, member 2): (Hatching:Long-pec, RNA in situ) PMID:22836912
- ptmab: (Segmentation:20-25 somites, RNA in situ) PMID:18351673; (Pharyngula:Prim-5, RNA in situ) PMID:18351673
- marc1: (Pharyngula:Prim-5, RNA in situ); (Hatching:Long-pec, RNA in situ); 5 more
- alx4b: (Hatching:Long-pec, RNA in situ) PMID:24662046
- pacsin3: (Pharyngula:High-pec, RNA in situ); (Hatching:Long-pec, RNA in situ)
- prkcba: (Pharyngula:Prim-25, RNA in situ); (Segmentation:20-25 somites, RNA in situ); 5 more
- fthl27 (ferritin, heavy polypeptide-like 27): (Pharyngula:Prim-25, RNA in situ); (Pharyngula:Prim-15, RNA in situ)
- plxna4: (Segmentation:14-19 somites, RNA in situ) PMID:29107805; (Pharyngula:Prim-5, RNA in situ) PMID:37283310; 6 more
- gclc: (Pharyngula:Prim-25, RNA in situ); (Pharyngula:Prim-15, RNA in situ)
- wnt2: (Pharyngula:High-pec, RNA in situ); (Hatching:Long-pec, RNA in situ)
- axin2: (Pharyngula:Prim-25, RNA in situ); (Pharyngula:High-pec, RNA in situ); 3 more
- mif: (Hatching:Long-pec, RNA in situ) PMID:22210003; (Pharyngula:Prim-5, RNA in situ) PMID:22210003; 2 more
- ogg1: (Pharyngula:Prim-25, RNA in situ) PMID:24075420
- fibinb: (Pharyngula:High-pec, RNA in situ); (Hatching:Long-pec, RNA in situ)
- tmem67: (Segmentation:14-19 somites, RNA in situ) PMID:33574160
- tfeb: (Hatching:Long-pec, RNA in situ) PMID:21932325; (Hatching:Pec-fin, RNA in situ) PMID:21932325; 1 more
- mpzl2b: (Segmentation:26+ somites, RNA in situ); (Segmentation:20-25 somites, RNA in situ); 3 more
- rp2: (Hatching:Long-pec, RNA in situ) PMID:26134862; (Segmentation:14-19 somites, RNA in situ) PMID:26134862; 1 more
- agbl5: (Hatching:Long-pec, RNA in situ) PMID:24743595
- dspb: (Larval:Protruding-mouth, RNA in situ) PMID:29522173; (Pharyngula:Prim-5, RNA in situ) PMID:29522173; 2 more
- rad21a: (Hatching:Long-pec, RNA in situ) PMID:19723591; (Hatching:Long-pec, RNA in situ) PMID:17567667; 1 more
- fn1a: (Segmentation:26+ somites, RNA in situ); (Segmentation:26+ somites, RNA in situ) PMID:15459102; 8 more
- sh3bgrl2: (Pharyngula:Prim-5, RNA in situ) PMID:27233781; (Hatching:Long-pec, RNA in situ) PMID:27233781
- setb: (Hatching:Long-pec, RNA in situ) PMID:27754889; (Larval:Day 5, RNA in situ) PMID:27754889
- spata2: (Hatching:Long-pec, RNA in situ) PMID:17486545
- tbc1d10ab: (Larval:Days 7-13, RNA in situ) PMID:34843939; (Larval:Day 5, RNA in situ) PMID:34843939
- cryabb: (Hatching:Long-pec, RNA in situ) PMID:29162721
- twf2b: (Pharyngula:Prim-15, RNA in situ); (Segmentation:20-25 somites, RNA in situ); 5 more
- fgf10a: (Hatching:Long-pec, RNA in situ) PMID:25617438; (Segmentation:26+ somites, RNA in situ) PMID:31022185; 13 more
- znf219: (Hatching:Long-pec, RNA in situ) PMID:24155663
- serpine2: (Hatching:Long-pec, RNA in situ); (Pharyngula:Prim-25, RNA in situ); 5 more
- nell2a: (Hatching:Long-pec, RNA in situ) PMID:35691514
- tbc1d10b: (Hatching:Long-pec, RNA in situ) PMID:34843939; (Larval:Day 5, RNA in situ) PMID:34843939; 2 more
- tekt1: (Hatching:Long-pec, RNA in situ); (Segmentation:20-25 somites, RNA in situ); 3 more
- myo5b: (Pharyngula:Prim-5, RNA in situ); (Pharyngula:High-pec, RNA in situ); 5 more
- pcdh18b: (Segmentation:14-19 somites, RNA in situ) PMID:18415941; (Pharyngula:Prim-5, RNA in situ) PMID:18415941; 1 more
- dlx4b: (Segmentation:14-19 somites, RNA in situ) PMID:12538519; (Segmentation:14-19 somites, RNA in situ) PMID:21264220; 9 more
- ugdh: (Hatching:Long-pec, RNA in situ) PMID:11533493; (Hatching:Long-pec, RNA in situ) PMID:16566913; 1 more
- atp1b3b: (Hatching:Long-pec, RNA in situ); (Pharyngula:Prim-5, RNA in situ)
- gdf10a: (Segmentation:20-25 somites, RNA in situ); (Pharyngula:Prim-15, RNA in situ); 5 more
- crkl: (Hatching:Pec-fin, RNA in situ) PMID:34268820; (Hatching:Long-pec, RNA in situ) PMID:34268820; 2 more
- prdx4: (Larval:Day 4, RNA in situ) PMID:31727854
- ambra1a (autophagy and beclin 1 regulator 1a): (Larval:Day 6, RNA in situ) PMID:23348054; (Pharyngula:Prim-5, RNA in situ) PMID:23348054; 1 more
- cldn7b: (Segmentation:20-25 somites, RNA in situ); (Pharyngula:Prim-15, RNA in situ); 5 more
- crybg1b: (Pharyngula:Prim-5, RNA in situ); (Segmentation:26+ somites, RNA in situ); 1 more
- kitb: (Segmentation:26+ somites, RNA in situ); (Pharyngula:Prim-5, RNA in situ); 5 more
- myh14: (Pharyngula:Prim-25, RNA in situ) PMID:23665442
- tmc4: (Larval:Protruding-mouth, RNA in situ) PMID:42031255; (Hatching:Long-pec, RNA in situ) PMID:42031255; 2 more
- cyp26b1: (Hatching:Long-pec, RNA in situ) PMID:15661642
- recql5: (Hatching:Long-pec, RNA in situ) PMID:17483412; (Pharyngula:High-pec, RNA in situ) PMID:17483412; 7 more
- prdm1a: (Pharyngula:Prim-5, RNA in situ) PMID:15623803; (Pharyngula:Prim-5, RNA in situ); 4 more
- cers1: (Larval:Day 5, RNA in situ) PMID:23203913
- mmp15b: (Pharyngula:Prim-5, RNA in situ) PMID:22684036
- foxe3: (Pharyngula:Prim-5, RNA in situ) PMID:25044691
- prdx1: (Larval:Day 4, RNA in situ) PMID:31727854
- fbln2: (Pharyngula:Prim-15, RNA in situ); (Pharyngula:Prim-5, RNA in situ); 5 more
- adgrl3.2: (Hatching:Long-pec, RNA in situ) PMID:22508465
- sox3: (Pharyngula:Prim-5, RNA in situ) PMID:29355523
- tbx2b: (Pharyngula:High-pec, RNA in situ); (Hatching:Long-pec, RNA in situ); 10 more
- tjp2b: (Larval:Day 4, RNA in situ) PMID:17632043; (Pharyngula:Prim-5, RNA in situ); 3 more
- epyc: (Pharyngula:Prim-25, RNA in situ) PMID:16458084; (Larval:Day 4, RNA in situ) PMID:16458084
- calr: (Segmentation:26+ somites, RNA in situ); (Segmentation:20-25 somites, RNA in situ); 1 more
- reep5 (receptor accessory protein 5): (Hatching:Long-pec, RNA in situ); (Pharyngula:High-pec, RNA in situ)
- csnk1g2a: (Pharyngula:Prim-5, RNA in situ) PMID:18064361; (Hatching:Long-pec, RNA in situ) PMID:18064361
- zgc:92313: (Pharyngula:Prim-25, RNA in situ); (Pharyngula:High-pec, RNA in situ); 5 more
- tac1: (Pharyngula:Prim-5, RNA in situ) PMID:23528978
- zgc:103586: (Hatching:Long-pec, RNA in situ); (Pharyngula:High-pec, RNA in situ)
- slc1a4: (Pharyngula:Prim-15, RNA in situ); (Pharyngula:Prim-25, RNA in situ)
- dnajc3a: (Hatching:Long-pec, RNA in situ); (Pharyngula:High-pec, RNA in situ)
- cers2a: (Larval:Day 5, RNA in situ) PMID:23203913; (Hatching:Long-pec, RNA in situ) PMID:23203913
- hspa12b: (Hatching:Long-pec, RNA in situ) PMID:16968741; (Segmentation:14-19 somites, RNA in situ) PMID:16968741; 1 more
- nrp1a: (Hatching:Long-pec, RNA in situ) PMID:31167777
- anos1a (anosmin 1a): (Pharyngula:Prim-5, RNA in situ) PMID:10585565; (Larval:Protruding-mouth, RNA in situ) PMID:10585565; 2 more
- atoh1b: (Pharyngula:Prim-5, RNA in situ) PMID:32012186; (Pharyngula:Prim-5, RNA in situ) PMID:17166920; 4 more
- sox2ot: (Pharyngula:Prim-5, RNA in situ) PMID:19767420
- ywhae1: (Hatching:Long-pec, RNA in situ) PMID:17127101
- thrab: (Larval:Day 5, RNA in situ) PMID:26802880
- cavin2b: (Segmentation:26+ somites, RNA in situ); (Pharyngula:Prim-5, RNA in situ); 3 more
- sparc: (Pharyngula:Prim-5, immunohistochemistry) PMID:18784957; (Larval:Day 4, RNA in situ) PMID:21670068; 11 more
- tnfaip8l1: (Pharyngula:High-pec, RNA in situ); (Pharyngula:Prim-15, RNA in situ); 5 more
- sgk1 (serum/glucocorticoid regulated kinase 1): (Segmentation:20-25 somites, RNA in situ); (Pharyngula:Prim-25, RNA in situ); 5 more
- mid1ip1b: (Pharyngula:Prim-15, RNA in situ); (Pharyngula:Prim-25, RNA in situ)
- dlx6a (distal-less homeobox 6a): (Larval:Protruding-mouth, RNA in situ) PMID:22914741
- pdia3: (Segmentation:26+ somites, RNA in situ); (Pharyngula:Prim-25, RNA in situ); 5 more
- tmc1: (Larval:Protruding-mouth, RNA in situ) PMID:42031255; (Larval:Day 4, RNA in situ) PMID:42031255; 1 more
- dab1b: (Pharyngula:Prim-5, RNA in situ) PMID:22364494; (Hatching:Long-pec, RNA in situ) PMID:22364494
- irf6 (interferon regulatory factor 6): (Pharyngula:Prim-5, RNA in situ) PMID:15939375; (Larval:Protruding-mouth, RNA in situ) PMID:15939375; 1 more
- prr15la: (Segmentation:20-25 somites, RNA in situ); (Pharyngula:Prim-5, RNA in situ); 5 more
- scinlb: (Hatching:Long-pec, RNA in situ) PMID:19681161; (Pharyngula:Prim-5, RNA in situ) PMID:19681161
- dacha: (Segmentation:20-25 somites, RNA in situ) PMID:11850192; (Pharyngula:Prim-5, RNA in situ) PMID:15898063; 8 more
- rnf128a: (Pharyngula:Prim-5, RNA in situ); (Segmentation:20-25 somites, RNA in situ); 1 more
- atf5b: (Pharyngula:Prim-5, RNA in situ) PMID:32663618
- crbn (cereblon): (Hatching:Long-pec, RNA in situ) PMID:20223979; (Pharyngula:Prim-15, RNA in situ) PMID:20223979
- hmx3a: (Hatching:Long-pec, RNA in situ); (Pharyngula:Prim-5, RNA in situ) PMID:20043901; 30 more
- ctbp2a: (Pharyngula:Prim-5, RNA in situ) PMID:21350006
- appb (amyloid beta precursor protein b): (Pharyngula:Prim-15, RNA in situ) PMID:34580355
- fmnl2a: (Pharyngula:Prim-5, RNA in situ) PMID:23072729; (Hatching:Long-pec, RNA in situ) PMID:23072729
- glud1a: (Hatching:Long-pec, RNA in situ)
- im:7160415: (Pharyngula:Prim-5, RNA in situ); (Segmentation:20-25 somites, RNA in situ); 1 more
- ier2a: (Pharyngula:Prim-25, RNA in situ) PMID:19164561
- hes4: (Pharyngula:Prim-5, RNA in situ) PMID:21205785
- sb:cb1058: (Pharyngula:High-pec, RNA in situ); (Hatching:Long-pec, RNA in situ)
- gbx2: (Pharyngula:Prim-25, RNA in situ) PMID:29289755; (Segmentation:14-19 somites, RNA in situ) PMID:29289755; 3 more
- col9a1b: (Pharyngula:Prim-25, RNA in situ); (Segmentation:20-25 somites, RNA in situ); 5 more
- zgc:92242: (Hatching:Long-pec, RNA in situ); (Pharyngula:High-pec, RNA in situ)
- cfap298: (Pharyngula:High-pec, RNA in situ); (Pharyngula:Prim-15, RNA in situ); 2 more
- wu:fc18c07: (Larval:Protruding-mouth, RNA in situ); (Pharyngula:Prim-5, RNA in situ); 2 more
- naa80: (Pharyngula:Prim-5, RNA in situ) PMID:39384430
- ftr82: (Pharyngula:Prim-5, RNA in situ); (Pharyngula:Prim-15, RNA in situ); 5 more
- vgll4l: (Larval:Protruding-mouth, RNA in situ) PMID:29454044; (Pharyngula:Prim-25, RNA in situ) PMID:29454044; 8 more
- cdon: (Segmentation:20-25 somites, RNA in situ); (Pharyngula:Prim-5, RNA in situ); 3 more
- nr2f1a: (Segmentation:14-19 somites, RNA in situ) PMID:22836912
- ift81: (Pharyngula:Prim-15, RNA in situ) PMID:15269167
- smc1al: (Larval:Protruding-mouth, RNA in situ) PMID:19723591; (Hatching:Long-pec, RNA in situ) PMID:19723591
- pvalb6: (Segmentation:20-25 somites, RNA in situ); (Pharyngula:Prim-25, RNA in situ); 5 more
- pak2a: (Hatching:Long-pec, RNA in situ) PMID:17573532
- tbc1d10c: (Larval:Days 7-13, RNA in situ) PMID:34843939; (Larval:Day 5, RNA in situ) PMID:34843939
- copa: (Hatching:Long-pec, RNA in situ); (Pharyngula:High-pec, RNA in situ)
- slc16a1b: (Pharyngula:Prim-5, RNA in situ); (Segmentation:26+ somites, RNA in situ); 1 more
- smc2: (Hatching:Long-pec, RNA in situ) PMID:19723591
- ccnd1: (Pharyngula:Prim-25, RNA in situ); (Segmentation:20-25 somites, RNA in situ); 5 more
- sema6bb: (Pharyngula:Prim-5, RNA in situ) PMID:22330030
- sars1: (Hatching:Long-pec, RNA in situ) PMID:34872004
- wnt9b: (Larval:Day 4, RNA in situ) PMID:18694329; (Pharyngula:Prim-25, RNA in situ) PMID:18694329; 1 more
- bmp7b: (Pharyngula:Prim-5, RNA in situ) PMID:18602348
- dre-mir-23b: (Larval:Protruding-mouth, RNA in situ) PMID:27471470; (Pharyngula:Prim-15, RNA in situ) PMID:27471470; 1 more
- mych: (Pharyngula:Prim-5, RNA in situ) PMID:18446220
- cavin1b: (Larval:Protruding-mouth, RNA in situ) PMID:18191225
- six4b: (Hatching:Long-pec, RNA in situ) PMID:17908182
- dkk1b: (Hatching:Long-pec, RNA in situ) PMID:21889616; (Pharyngula:Prim-15, RNA in situ) PMID:25038040; 1 more
- sb:cb338: (Hatching:Long-pec, RNA in situ); (Pharyngula:High-pec, RNA in situ)
- hmx1: (Larval:Protruding-mouth, RNA in situ) PMID:23068565; (Pharyngula:Prim-5, RNA in situ) PMID:20043901; 4 more
- etv5a: (Pharyngula:Prim-5, RNA in situ); (Segmentation:20-25 somites, RNA in situ); 3 more
- unc119c: (Larval:Day 4, RNA in situ) PMID:31055152
- vcanb: (Hatching:Long-pec, RNA in situ) PMID:15003632; (Larval:Protruding-mouth, RNA in situ) PMID:15003632; 1 more
- notch2: (Pharyngula:Prim-15, RNA in situ); (Segmentation:26+ somites, RNA in situ); 5 more
- il17rd: (Segmentation:26+ somites, RNA in situ); (Hatching:Long-pec, RNA in situ); 6 more
- otofa: (Pharyngula:Prim-15, RNA in situ); (Pharyngula:Prim-25, RNA in situ); 5 more
- f2r: (Hatching:Long-pec, RNA in situ) PMID:21181945
- plagx: (Pharyngula:Prim-25, RNA in situ) PMID:16378757; (Hatching:Long-pec, RNA in situ) PMID:16378757
- pi4kb: (Pharyngula:Prim-5, RNA in situ) PMID:33358778
- kremen1: (Pharyngula:Prim-15, RNA in situ) PMID:25038040
- chsy1 (chondroitin sulfate synthase 1): (Pharyngula:Prim-15, RNA in situ); (Hatching:Long-pec, RNA in situ); 2 more
- tecta: (Segmentation:20-25 somites, RNA in situ) PMID:25758224; (Pharyngula:Prim-5, immunohistochemistry) PMID:25758224; 2 more
- b4galt5: (Segmentation:26+ somites, RNA in situ) PMID:16672343
- hspb8: (Pharyngula:Prim-5, RNA in situ) PMID:18161059; (Pharyngula:Prim-15, RNA in situ) PMID:18161059; 2 more
- plcb3: (Hatching:Long-pec, RNA in situ); (Pharyngula:High-pec, RNA in situ)
- hs6st3b (heparan sulfate 6-O-sulfotransferase 3b): (Pharyngula:Prim-5, RNA in situ) PMID:17075883
- cdh23: (Hatching:Long-pec, RNA in situ) PMID:22977299
- ap3m1 (adaptor related protein complex 3 subunit mu 1): (Hatching:Long-pec, RNA in situ); (Pharyngula:High-pec, RNA in situ)
- msx1a: (Segmentation:20-25 somites, RNA in situ); (Pharyngula:Prim-5, RNA in situ); 6 more
- sfrp1a: (Pharyngula:Prim-5, RNA in situ) PMID:16545988; (Pharyngula:Prim-5, RNA in situ) PMID:16504595; 2 more
- itpkcb: (Pharyngula:Prim-15, RNA in situ); (Pharyngula:Prim-25, RNA in situ)
- pomt2 (protein-O-mannosyltransferase 2): (Pharyngula:Prim-15, RNA in situ) PMID:18632251
- rtn4rl2b (reticulon 4 receptor-like 2b): (Segmentation:20-25 somites, RNA in situ); (Pharyngula:Prim-5, RNA in situ); 5 more
- ip6k2a: (Pharyngula:Prim-25, RNA in situ); (Pharyngula:Prim-25, RNA in situ) PMID:20980661; 3 more
- kiaa0319: (Hatching:Long-pec, RNA in situ) PMID:30950042; (Pharyngula:Prim-15, RNA in situ) PMID:30950042
- gjb1a: (Larval:Protruding-mouth, RNA in situ) PMID:24811980
- gria1b: (Hatching:Long-pec, RNA in situ) PMID:18224707; (Larval:Protruding-mouth, RNA in situ) PMID:18224707
- krt8 (keratin 8): (Hatching:Long-pec, RNA in situ); (Pharyngula:High-pec, RNA in situ)
- rbmx: (Hatching:Long-pec, RNA in situ) PMID:15895365; (Larval:Protruding-mouth, RNA in situ) PMID:15895365
- ptena: (Pharyngula:Prim-5, RNA in situ) PMID:16193492; (Pharyngula:Prim-25, RNA in situ) PMID:16193492
- eya2 (EYA transcriptional coactivator and phosphatase 2): (Pharyngula:Prim-15, RNA in situ); (Pharyngula:Prim-25, RNA in situ); 3 more
- rcan3: (Segmentation:20-25 somites, RNA in situ); (Pharyngula:Prim-5, RNA in situ); 1 more
- ngfa: (Pharyngula:Prim-5, RNA in situ) PMID:29322524; (Hatching:Long-pec, RNA in situ) PMID:29322524; 1 more
- plcxd3: (Pharyngula:Prim-25, RNA in situ)
- fktn: (Pharyngula:Prim-15, RNA in situ) PMID:18632251
- col11a2: (Hatching:Long-pec, RNA in situ) PMID:30539698; (Hatching:Long-pec, RNA in situ) PMID:19210963; 6 more
- slc4a2b: (Pharyngula:Prim-5, RNA in situ) PMID:33044947; (Pharyngula:Prim-25, RNA in situ) PMID:33044947; 1 more
- sox21b: (Pharyngula:Prim-5, RNA in situ) PMID:21492149; (Segmentation:20-25 somites, RNA in situ) PMID:21492149
- fgf3 (fibroblast growth factor 3): (Pharyngula:Prim-15, RNA in situ) PMID:32338604; (Segmentation:26+ somites, RNA in situ) PMID:31022185; 11 more
- txnipa: (Segmentation:20-25 somites, RNA in situ); (Segmentation:26+ somites, RNA in situ); 1 more
- pdgfc: (Segmentation:14-19 somites, RNA in situ) PMID:28098558
- kat2a (lysine acetyltransferase 2A): (Pharyngula:Prim-25, RNA in situ) PMID:30424580
- atrn: (Pharyngula:Prim-5, RNA in situ) PMID:28924386
- ccdc57: (Pharyngula:Prim-5, RNA in situ) PMID:36669737
- kitlgb: (Pharyngula:Prim-5, RNA in situ) PMID:17257055
- pard3ba: (Pharyngula:Prim-5, RNA in situ); (Pharyngula:High-pec, RNA in situ); 5 more
- crtap (cartilage associated protein): (Pharyngula:High-pec, RNA in situ); (Hatching:Long-pec, RNA in situ)
- id:ibd2704: (Pharyngula:Prim-5, RNA in situ)
- nr3c1 (nuclear receptor subfamily 3, group C, member 1 (glucocorticoid receptor)): (Hatching:Long-pec, RNA in situ) PMID:24796658
- ccnb1: (Segmentation:20-25 somites, RNA in situ); (Pharyngula:Prim-5, RNA in situ); 2 more
- hspa8: (Hatching:Long-pec, RNA in situ)
- yap1: (Larval:Day 4, RNA in situ) PMID:24598795; (Pharyngula:High-pec, RNA in situ); 4 more
- otog: (Pharyngula:Prim-5, RNA in situ) PMID:25758224; (Segmentation:20-25 somites, RNA in situ) PMID:25758224; 1 more
- unc5b: (Pharyngula:Prim-5, RNA in situ) PMID:23806443; (Pharyngula:Prim-5, RNA in situ); 10 more
- dag1: (Pharyngula:Prim-15, immunohistochemistry) PMID:18632251; (Pharyngula:Prim-5, RNA in situ); 5 more
- notch1a: (Hatching:Long-pec, RNA in situ) PMID:23454196
- tmc6b: (Pharyngula:Prim-5, RNA in situ) PMID:42031255; (Larval:Day 4, RNA in situ) PMID:42031255; 2 more
- tmem86a: (Pharyngula:High-pec, RNA in situ); (Hatching:Long-pec, RNA in situ); 5 more
- pds5b: (Hatching:Long-pec, RNA in situ) PMID:19723591; (Larval:Protruding-mouth, RNA in situ) PMID:19723591
- eif4g1b: (Pharyngula:Prim-25, RNA in situ)
- pcdh7b: (Pharyngula:Prim-5, RNA in situ); (Pharyngula:Prim-15, RNA in situ); 3 more
- hoxa4a: (Pharyngula:Prim-5, RNA in situ) PMID:42201244
- bcam: (Pharyngula:Prim-25, RNA in situ); (Segmentation:26+ somites, RNA in situ); 5 more
- echdc2: (Pharyngula:Prim-15, RNA in situ); (Pharyngula:Prim-25, RNA in situ)
- pam: (Hatching:Long-pec, RNA in situ) PMID:29540787
- ift46: (Pharyngula:Prim-25, RNA in situ) PMID:25722189
- nxn: (Pharyngula:High-pec, RNA in situ); (Pharyngula:Prim-25, RNA in situ); 5 more
- aldh6a1: (Hatching:Long-pec, RNA in situ); (Pharyngula:High-pec, RNA in situ)
- osbpl2b: (Larval:Day 4, RNA in situ) PMID:27063776
- rab3ip: (Pharyngula:Prim-5, RNA in situ); (Pharyngula:Prim-15, RNA in situ); 5 more
- pdcd6ip: (Pharyngula:Prim-15, RNA in situ); (Pharyngula:High-pec, RNA in situ); 5 more
- cgnb: (Pharyngula:High-pec, RNA in situ); (Pharyngula:Prim-25, RNA in situ); 5 more
- cadps2: (Pharyngula:Prim-15, RNA in situ); (Hatching:Long-pec, RNA in situ); 5 more
- sox11a: (Pharyngula:Prim-5, RNA in situ); (Segmentation:20-25 somites, RNA in situ); 1 more
- spry4: (Segmentation:20-25 somites, RNA in situ) PMID:32338604; (Pharyngula:Prim-25, RNA in situ); 7 more
- six1a: (Pharyngula:Prim-5, RNA in situ) PMID:18789916
- kif5ba: (Segmentation:14-19 somites, RNA in situ) PMID:23684767
- sox9a: (Segmentation:14-19 somites, RNA in situ) PMID:21264220; (Hatching:Long-pec, RNA in situ) PMID:15689370; 3 more
- dla: (Segmentation:14-19 somites, RNA in situ) PMID:15768401; (Pharyngula:Prim-5, RNA in situ) PMID:23747599; 3 more
- rlbp1b: (Segmentation:26+ somites, RNA in situ); (Pharyngula:Prim-25, RNA in situ); 5 more
